Organism: Gallus gallus
Source: Gene Ontology annotations
Aspect: molecular function
Evidence codes: IBA biological aspect of ancestor; IEA electronic annotation

Genes annotated directly (7):
- CUL3 (cullin 3): enables, IBA; IEA
- CUL4A (cullin 4A): enables, IBA; IEA
- CUL4B (cullin 4B): contributes to, IEA | enables, IBA
- CUL5 (cullin 5): enables, IBA; IEA
- CUL9 (cullin 9): enables, IBA
- DDB1 (damage specific DNA binding protein 1): enables, IEA
- LOC421255 (cullin-9-like): enables, IBA

GO term: ubiquitin ligase complex scaffold activity
The binding activity of a molecule that brings together an ubiquitin ligase and an ubiquitin ligase-substrate adaptor, permitting those molecules to function in a coordinated way.
Identifier: GO:0160072
Parent terms: is a protein complex scaffold activity
